Organism: Homo sapiens
Source: TFLink, small- and large-scale evidence (part 1 of 4)

Targets (11585):
A1CF, A2M, AAAS, AAGAB, AAK1, AAMDC, AAMP, AANAT, AAR2, AARS1, AARS2, AARSD1, AASDH, AASDHPPT, AASS, AATF, ABAT, ABCA1, ABCA2, ABCA3, ABCA4, ABCA5, ABCA7, ABCB10, ABCB6,
ABCB7, ABCB8, ABCB9, ABCC10, ABCC11, ABCC12, ABCC2, ABCC3, ABCC4, ABCC5, ABCC6, ABCD1, ABCD4, ABCE1, ABCF1, ABCF2, ABCF3, ABCG1, ABCG2, ABCG5, ABHD1, ABHD11, ABHD12, ABHD13, ABHD14A,
ABHD14A-ACY1, ABHD14B, ABHD16A, ABHD17A, ABHD17B, ABHD17C, ABHD18, ABHD2, ABHD3, ABHD4, ABHD5, ABHD6, ABHD8, ABI1, ABI2, ABITRAM, ABL1, ABL2, ABLIM1, ABLIM2, ABLIM3, ABR, ABRAXAS1, ABRAXAS2, ABT1,
ABTB1, ABTB2, ABTB3, ACAA1, ACAA2, ACACA, ACACB, ACAD10, ACAD8, ACAD9, ACADM, ACADS, ACADSB, ACADVL, ACAP1, ACAP2, ACAP3, ACAT1, ACBD3, ACBD4, ACBD5, ACBD6, ACBD7, ACCS, ACD,
ACE, ACE2, ACER2, ACER3, ACIN1, ACKR2, ACLY, ACO1, ACO2, ACOT1, ACOT11, ACOT13, ACOT2, ACOT6, ACOT7, ACOT8, ACOT9, ACOX1, ACOX2, ACOX3, ACP1, ACP2, ACP3, ACP5, ACP6,
ACRBP, ACSF2, ACSF3, ACSL1, ACSL3, ACSL4, ACSL5, ACSL6, ACSM1, ACSM2A, ACSM2B, ACSM3, ACSM5, ACSS1, ACSS2, ACSS3, ACTB, ACTG1, ACTL6A, ACTL6B, ACTMAP, ACTN1, ACTN3, ACTN4, ACTR10,
ACTR1A, ACTR1B, ACTR2, ACTR3, ACTR3C, ACTR5, ACTR6, ACTR8, ACVR1, ACVR1C, ACVR2A, ACVR2B, ACY1, ACY3, ACYP1, ACYP2, ADAM10, ADAM11, ADAM15, ADAM17, ADAM22, ADAM28, ADAM29, ADAM9, ADAMTS13,
ADAMTS17, ADAMTS4, ADAMTS6, ADAMTS7, ADAMTSL2, ADAMTSL4, ADAMTSL5, ADAP1, ADAP2, ADAR, ADARB1, ADAT1, ADAT2, ADAT3, ADCK1, ADCK5, ADCY10, ADCY6, ADCY7, ADCY9, ADD1, ADD3, ADGB, ADGRA2, ADGRA3,
ADGRB2, ADGRB3, ADGRE3, ADGRF3, ADGRG1, ADGRG3, ADGRG6, ADGRG7, ADGRL1, ADH4, ADH5, ADH6, ADHFE1, ADIG, ADIPOR1, ADIPOR2, ADISSP, ADK, ADM, ADM2, ADNP, ADO, ADORA2A, ADORA3, ADPGK,
ADPRHL1, ADPRM, ADPRS, ADRA1A, ADRA1D, ADRA2C, ADRM1, ADSL, ADSS1, ADSS2, AEBP2, AEN, AFAP1, AFDN, AFF1, AFF4, AFG1L, AFG2A, AFG2B, AFG3L2, AFMID, AFP, AFTPH, AGA, AGAP1,
AGAP2, AGAP3, AGBL2, AGBL4, AGBL5, AGFG1, AGFG2, AGGF1, AGK, AGL, AGMAT, AGO1, AGO2, AGO3, AGO4, AGPAT1, AGPAT3, AGPAT5, AGPS, AGRN, AGT, AGTPBP1, AGTR1, AGTRAP, AGXT,
AHCTF1, AHCY, AHCYL1, AHCYL2, AHDC1, AHI1, AHNAK, AHR, AHRR, AHSA1, AHSA2P, AHSG, AIDA, AIF1L, AIFM1, AIFM2, AIFM3, AIG1, AIMP1, AIMP2, AIP, AIRIM, AJM1, AJUBA, AK1,
AK2, AK3, AK4, AK6, AK7, AK9, AKAIN1, AKAP1, AKAP11, AKAP12, AKAP13, AKAP17A, AKAP19, AKAP3, AKAP5, AKAP8, AKAP8L, AKAP9, AKIRIN1, AKIRIN2, AKNA, AKR1A1, AKR1B1, AKR1B10, AKR1C1,
AKR1C3, AKR1C4, AKR7A2, AKT1, AKT1S1, AKT2, AKTIP, ALAD, ALAS1, ALB, ALCAM, ALDH16A1, ALDH18A1, ALDH1A1, ALDH1A2, ALDH1B1, ALDH1L1, ALDH2, ALDH3A2, ALDH3B1, ALDH4A1, ALDH5A1, ALDH6A1, ALDH7A1, ALDH9A1,
ALDOA, ALDOC, ALG1, ALG10, ALG10B, ALG11, ALG12, ALG13, ALG14, ALG1L1P, ALG2, ALG3, ALG5, ALG6, ALG8, ALG9, ALKBH1, ALKBH2, ALKBH3, ALKBH4, ALKBH5, ALKBH6, ALKBH7, ALKBH8, ALMS1,
ALOX12B, ALOXE3, ALPK1, ALPK2, ALS2, ALYREF, AMBP, AMBRA1, AMD1, AMDHD1, AMDHD2, AMER1, AMER3, AMFR, AMMECR1, AMMECR1L, AMN, AMN1, AMOTL2, AMPD2, AMPD3, AMT, AMZ1, AMZ2, ANAPC1,
ANAPC10, ANAPC11, ANAPC13, ANAPC15, ANAPC16, ANAPC2, ANAPC4, ANAPC5, ANAPC7, ANG, ANGEL1, ANGEL2, ANGPTL2, ANGPTL4, ANGPTL8, ANK2, ANKAR, ANKDD1B, ANKEF1, ANKFY1, ANKHD1, ANKHD1-EIF4EBP3, ANKIB1, ANKLE2, ANKMY1,
ANKMY2, ANKRA2, ANKRD1, ANKRD10, ANKRD11, ANKRD12, ANKRD13A, ANKRD13B, ANKRD13C, ANKRD13C-DT, ANKRD13D, ANKRD16, ANKRD17, ANKRD18A, ANKRD2, ANKRD20A3P, ANKRD20A4P, ANKRD23, ANKRD24, ANKRD26, ANKRD28, ANKRD34A, ANKRD35, ANKRD36, ANKRD36B,
ANKRD36C, ANKRD37, ANKRD39, ANKRD40, ANKRD40CL, ANKRD42, ANKRD44, ANKRD46, ANKRD49, ANKRD50, ANKRD52, ANKRD53, ANKRD54, ANKRD55, ANKRD6, ANKRD63, ANKRD65, ANKRD9, ANKS1A, ANKS3, ANKS4B, ANKS6, ANKUB1, ANKZF1, ANLN,
ANO10, ANO3, ANO5, ANO6, ANO7, ANO8, ANO9, ANP32A, ANP32B, ANP32E, ANTKMT, ANTXR1, ANTXR2, ANXA10, ANXA11, ANXA2, ANXA2R, ANXA4, ANXA5, ANXA6, ANXA7, ANXA8, ANXA9, AOPEP, AP1AR,
AP1B1, AP1G1, AP1G2, AP1M1, AP1M2, AP1S1, AP1S2, AP1S3, AP2A1, AP2A2, AP2B1, AP2M1, AP2S1, AP3B1, AP3B2, AP3D1, AP3M1, AP3M2, AP3S1, AP3S2, AP4B1, AP4E1, AP4M1, AP4S1, AP5B1,
AP5M1, AP5S1, AP5Z1, APAF1, APBA1, APBA3, APBB1, APBB2, APBB3, APC, APC2, APEH, APEX1, APEX2, APH1A, API5, APIP, APLF, APLP1, APLP2, APMAP, APOA1, APOA2, APOA5, APOB,
APOBEC1, APOBEC3B, APOBEC3C, APOBEC3D, APOC2, APOC3, APOC4, APOE, APOF, APOH, APOL1, APOL2, APOL3, APOL6, APOLD1, APOO, APOOL, APP, APPBP2, APPL1, APPL2, APRT, APTX, AQP10, AQP11,
AQP3, AQP6, AQP7, AQP8, AQR, ARAF, ARAP1, ARAP3, ARB2A, ARC, ARCN1, AREG, AREL1, ARF1, ARF3, ARF4, ARF5, ARF6, ARFGAP1, ARFGAP2, ARFGAP3, ARFGEF1, ARFGEF2, ARFGEF3, ARFIP1,
ARFIP2, ARFRP1, ARG1, ARG2, ARGLU1, ARHGAP1, ARHGAP11A, ARHGAP11B, ARHGAP12, ARHGAP17, ARHGAP18, ARHGAP19, ARHGAP21, ARHGAP22, ARHGAP23, ARHGAP24, ARHGAP25, ARHGAP26, ARHGAP27, ARHGAP33, ARHGAP4, ARHGAP40, ARHGAP42, ARHGAP44, ARHGAP45,
ARHGAP5, ARHGDIA, ARHGEF1, ARHGEF10L, ARHGEF12, ARHGEF16, ARHGEF17, ARHGEF18, ARHGEF2, ARHGEF25, ARHGEF28, ARHGEF3, ARHGEF37, ARHGEF39, ARHGEF7, ARID1A, ARID1B, ARID2, ARID3A, ARID3B, ARID3C, ARID4A, ARID4B, ARID5A, ARID5B,
ARIH1, ARIH2, ARIH2OS, ARK2N, ARL1, ARL13B, ARL14EP, ARL14EPL, ARL15, ARL16, ARL17A, ARL2, ARL2-SNX15, ARL3, ARL4A, ARL4D, ARL5A, ARL5B, ARL6, ARL6IP1, ARL6IP4, ARL6IP5, ARL6IP6, ARL8A, ARL8B,
ARLN, ARMC1, ARMC10, ARMC12, ARMC2, ARMC3, ARMC5, ARMC6, ARMC7, ARMC8, ARMC9, ARMCX3, ARMCX5, ARMCX6, ARMH1, ARMH2, ARMH3, ARMH4, ARNT, ARPC1A, ARPC1B, ARPC2, ARPC3, ARPC4, ARPC4-TTLL3,
ARPC5, ARPC5L, ARPP19, ARRB1, ARRB2, ARRDC1, ARRDC2, ARRDC3, ARRDC4, ARSA, ARSB, ARSD, ARSF, ARSG, ARSH, ARSL, ART4, ART5, ARV1, ARVCF, ARX, ASAH1, ASAH2B, ASAP1, ASB1,
ASB3, ASB4, ASB6, ASB7, ASB8, ASCC1, ASCC2, ASDURF, ASF1A, ASF1B, ASGR1, ASGR2, ASH1L, ASH2L, ASIC1, ASIC3, ASL, ASMTL, ASNS, ASNSD1, ASPDH, ASPH, ASPHD1, ASPHD2, ASPM,
ASPNAT, ASPSCR1, ASRGL1, ASS1, ASTE1, ASTL, ASTN2, ASXL1, ASXL2, ATAD1, ATAD2, ATAD2B, ATAD3A, ATAD3B, ATAD3C, ATAD5, ATAT1, ATE1, ATF1, ATF2, ATF3, ATF4, ATF5, ATF6, ATF6B,
ATF7, ATF7-NPFF, ATF7IP, ATF7IP2, ATG10, ATG101, ATG12, ATG13, ATG14, ATG16L1, ATG16L2, ATG2A, ATG2B, ATG3, ATG4A, ATG4B, ATG4C, ATG4D, ATG5, ATG7, ATG9A, ATG9B, ATIC, ATL1, ATL2,
ATM, ATMIN, ATN1, ATOH8, ATOSA, ATOSB, ATOX1, ATP10D, ATP11A, ATP11B, ATP11C, ATP13A1, ATP13A2, ATP13A3, ATP13A4, ATP1A1, ATP1B1, ATP1B3, ATP23, ATP2A2, ATP2B1, ATP2B4, ATP2C1, ATP5F1A, ATP5F1B,
ATP5F1C, ATP5F1D, ATP5F1E, ATP5IF1, ATP5MC1, ATP5MC2, ATP5MC3, ATP5ME, ATP5MF, ATP5MF-PTCD1, ATP5MG, ATP5MJ, ATP5MK, ATP5PB, ATP5PD, ATP5PF, ATP5PO, ATP6AP1, ATP6AP1L, ATP6AP2, ATP6V0A1, ATP6V0B, ATP6V0C, ATP6V0D1, ATP6V0E1,
ATP6V0E2, ATP6V1A, ATP6V1B1, ATP6V1B2, ATP6V1C1, ATP6V1D, ATP6V1E1, ATP6V1E2, ATP6V1F, ATP6V1G1, ATP6V1G2, ATP6V1G2-DDX39B, ATP6V1H, ATP7A, ATP7B, ATP8A1, ATP8B2, ATP8B3, ATP9B, ATPAF1, ATPAF2, ATR, ATRAID, ATRIP, ATRN,
ATRX, ATXN10, ATXN1L, ATXN2, ATXN2L, ATXN3, ATXN7, ATXN7L1, ATXN7L2, ATXN7L3, ATXN7L3B, AUH, AUNIP, AUP1, AURKA, AURKAIP1, AURKB, AUTS2, AVIL, AVL9, AVPI1, AXDND1, AXIN1, AXIN2, AXL,
AZGP1, AZI2, AZIN1, AZIN2, B2M, B3GALNT2, B3GALT6, B3GAT3, B3GLCT, B3GNT2, B3GNT3, B3GNT4, B3GNT8, B4GALNT1, B4GALNT4, B4GALT2, B4GALT3, B4GALT4, B4GALT5, B4GALT6, B4GALT7, B4GAT1, B9D1, B9D2, BAALC,
BABAM1, BABAM2, BACE1, BACH1, BACH2, BAD, BAG3, BAG4, BAG5, BAG6, BAHCC1, BAHD1, BAIAP2, BAIAP2L1, BAIAP2L2, BAIAP3, BAK1, BAMBI, BANF1, BANP, BAP1, BAP18, BARD1, BARHL1, BATF2,
BATF3, BAX, BAZ1A, BAZ1B, BAZ2A, BAZ2B, BBC3, BBIP1, BBLN, BBOF1, BBOX1, BBS1, BBS10, BBS12, BBS4, BBS5, BBS7, BBS9, BBX, BCAM, BCAP29, BCAP31, BCAR1, BCAR3, BCAS2,
BCAS3, BCAS4, BCAT1, BCAT2, BCCIP, BCDIN3D, BCKDHA, BCKDHB, BCKDK, BCL2, BCL2L1, BCL2L11, BCL2L12, BCL2L13, BCL2L14, BCL2L2, BCL3, BCL6, BCL6B, BCL7B, BCL7C, BCL9, BCL9L, BCLAF1, BCO2,
BCOR, BCORL1, BCR, BCS1L, BDH1, BDH2, BDKRB2, BDP1, BEAN1, BECN1, BEND3, BEND6, BEST1, BEST3, BET1, BET1L, BEX1, BEX2, BEX3, BFAR, BFSP1, BHLHA15, BHLHE40, BHLHE41, BICD1,
BICD2, BICDL1, BICRA, BICRAL, BID, BIN1, BIN3, BIRC2, BIRC3, BIRC5, BIRC6, BIRC7, BIVM, BKGD, BLCAP, BLM, BLMH, BLOC1S1, BLOC1S2, BLOC1S3, BLOC1S4, BLOC1S5, BLOC1S5-TXNDC5, BLOC1S6, BLTP1,
BLTP2, BLTP3A, BLVRA, BLVRB, BLZF1, BMAL1, BMERB1, BMF, BMI1, BMP1, BMP2K, BMP4, BMP6, BMP8A, BMPR1A, BMPR2, BMS1, BNIP1, BNIP2, BNIP3, BNIP3L, BOD1, BOD1L1, BOK, BOLA1,
BOLA3, BOP1, BORA, BORCS5, BORCS7, BORCS7-ASMT, BORCS8, BPGM, BPHL, BPIFB1, BPIFB2, BPNT1, BPNT2, BPTF, BRAP, BRAT1, BRCA1, BRCA2, BRCC3, BRD1, BRD10, BRD2, BRD3, BRD3OS, BRD4,
BRD7, BRD8, BRD9, BRF1, BRF2, BRI3, BRI3BP, BRICD5, BRIP1, BRIX1, BRK1, BRME1, BRMS1, BROX, BRPF1, BRPF3, BRSK1, BRSK2, BRWD1, BRWD3, BSCL2, BSDC1, BSG, BSN, BST2,
BSX, BTAF1, BTBD1, BTBD10, BTBD16, BTBD18, BTBD19, BTBD2, BTBD3, BTBD7, BTBD8, BTBD9, BTD, BTF3, BTF3L4, BTG1, BTG2, BTG3, BTK, BTN1A1, BTN2A2, BTN3A3, BTRC, BUB1, BUB1B,
BUB3, BUD13, BUD23, BUD31, BYSL, BZW1, BZW2, C10orf143, C10orf90, C11orf24, C11orf52, C11orf65, C11orf68, C11orf71, C11orf91, C11orf97, C11orf98, C12orf43, C12orf57, C12orf60, C12orf76, C14orf119, C14orf93, C15orf40, C15orf61,
C16orf46, C16orf86, C16orf95, C17orf100, C17orf67, C17orf75, C18orf32, C18orf54, C19orf12, C19orf25, C19orf38, C19orf44, C19orf47, C19orf48P, C19orf53, C19orf67, C19orf73, C1D, C1GALT1, C1GALT1C1, C1GALT1C1L, C1orf105, C1orf122, C1orf159, C1orf174,
C1orf198, C1orf35, C1orf50, C1orf52, C1orf56, C1QBP, C1QL1, C1QL4, C1QTNF1, C1QTNF12, C1QTNF5, C1QTNF6, C1RL, C1S, C2, C20orf204, C20orf96, C21orf58, C21orf91, C22orf23, C22orf39, C22orf46P, C2CD2, C2CD2L, C2CD3,
C2CD4A, C2CD4D, C2CD5, C2orf15, C2orf42, C2orf68, C2orf69, C2orf72, C2orf76, C2orf78, C2orf81, C2orf92, C3, C3orf18, C3orf38, C3orf52, C3orf80, C3orf86P, C4BPA, C4BPB, C4orf33, C4orf36, C4orf46, C4orf51, C5,
C5AR1, C5orf15, C5orf22, C5orf24, C5orf34, C5orf47, C5orf63, C6orf120, C6orf132, C6orf47, C6orf52, C6orf62, C6orf89, C7orf57, C8A, C8B, C8G, C8orf33, C8orf44, C8orf76, C8orf82, C9, C9orf40, C9orf43, C9orf72,
C9orf78, C9orf85, CA13, CA14, CA2, CA5A, CA8, CA9, CAAP1, CAB39, CAB39L, CABIN1, CABLES1, CABLES2, CABP1, CACFD1, CACNA1A, CACNA1D, CACNA1G, CACNA2D4, CACNB1, CACNB3, CACNB4, CACNG2, CACTIN,
CACUL1, CACYBP, CAD, CADM1, CADM2, CADPS, CADPS2, CAGE1, CALB1, CALCOCO1, CALCOCO2, CALCRL, CALD1, CALM1, CALM2, CALM3, CALML4, CALR3, CALU, CAMK1, CAMK1D, CAMK2B, CAMK2D, CAMK2G, CAMK2N1,
CAMK4, CAMKK1, CAMKK2, CAMKMT, CAMLG, CAMSAP1, CAMSAP3, CAMTA1, CAMTA2, CAND1, CANT1, CANX, CAP1, CAP2, CAPG, CAPN1, CAPN10, CAPN12, CAPN5, CAPN7, CAPNS1, CAPRIN1, CAPRIN2, CAPS2, CAPZA1,
CAPZA2, CAPZB, CARD10, CARD16, CARD19, CARD8, CARD9, CARF, CARHSP1, CARINH, CARM1, CARMIL1, CARMIL2, CARNMT1, CARS1, CARS2, CASC3, CASK, CASKIN1, CASKIN2, CASP10, CASP2, CASP3, CASP4, CASP7,
CASP8, CASP9, CASS4, CAST, CASTOR1, CASTOR2, CASTOR3P, CASZ1, CAT, CATIP, CATSPER1, CATSPERD, CATSPERG, CAV1, CAVIN2, CBFA2T2, CBFA2T3, CBFB, CBL, CBLB, CBLC, CBLL1, CBLN3, CBR1, CBR4,
CBX1, CBX2, CBX3, CBX4, CBX5, CBX6, CBX7, CBX8, CBY1, CBY3, CC2D1A, CC2D1B, CC2D2B, CCAR1, CCAR2, CCDC102A, CCDC102B, CCDC106, CCDC107, CCDC110, CCDC112, CCDC116, CCDC117, CCDC12, CCDC121,
CCDC124, CCDC125, CCDC126, CCDC127, CCDC13, CCDC134, CCDC137, CCDC138, CCDC14, CCDC142, CCDC144NL, CCDC146, CCDC148, CCDC15, CCDC150, CCDC154, CCDC157, CCDC159, CCDC160, CCDC163, CCDC167, CCDC169, CCDC170, CCDC171, CCDC174,
CCDC175, CCDC18, CCDC183, CCDC186, CCDC187, CCDC191, CCDC192, CCDC198, CCDC22, CCDC24, CCDC25, CCDC28A, CCDC28A-AS1, CCDC28B, CCDC3, CCDC30, CCDC32, CCDC34, CCDC38, CCDC39, CCDC40, CCDC42, CCDC43, CCDC47, CCDC51,
CCDC57, CCDC59, CCDC6, CCDC61, CCDC63, CCDC66, CCDC68, CCDC69, CCDC7, CCDC71, CCDC74A, CCDC74B, CCDC77, CCDC78, CCDC82, CCDC83, CCDC85C, CCDC86, CCDC87, CCDC88A, CCDC88B, CCDC88C, CCDC89, CCDC9, CCDC90B,
CCDC91, CCDC93, CCDC97, CCDC9B, CCHCR1, CCL15, CCL15-CCL14, CCL16, CCL20, CCL26, CCL27, CCM2, CCM2L, CCN1, CCN2, CCN5, CCNA2, CCNB1, CCNB1IP1, CCNB2, CCNB3, CCNC, CCND1, CCND3, CCNDBP1,
CCNE1, CCNE2, CCNG1, CCNG2, CCNH, CCNI, CCNJ, CCNJL, CCNK, CCNL1, CCNL2, CCNO, CCNQ, CCNT1, CCNT2, CCNY, CCNYL1, CCP110, CCPG1, CCR1, CCR10, CCR3, CCS, CCSAP, CCSER2,
CCT2, CCT3, CCT4, CCT6A, CCT6B, CCT7, CCT8, CCZ1, CCZ1B, CD151, CD163L1, CD164, CD19, CD22, CD247, CD274, CD2AP, CD2BP2, CD300LG, CD320, CD37, CD3D, CD40, CD46, CD55,
CD59, CD63, CD68, CD7, CD70, CD72, CD80, CD82, CD83, CD86, CD8A, CD99, CDADC1, CDAN1, CDC123, CDC14A, CDC14B, CDC16, CDC20, CDC20B, CDC23, CDC25A, CDC25B, CDC25C, CDC26,
CDC27, CDC34, CDC37, CDC37L1, CDC40, CDC42, CDC42BPA, CDC42EP1, CDC42EP2, CDC42EP4, CDC42SE1, CDC42SE2, CDC45, CDC50A, CDC5L, CDC6, CDC7, CDC73, CDCA2, CDCA3, CDCA4, CDCA5, CDCA7, CDCA7L, CDCA8,
CDCP2, CDH1, CDH15, CDH23, CDH24, CDHR2, CDHR3, CDHR5, CDIN1, CDIP1, CDIPT, CDK1, CDK10, CDK11A, CDK12, CDK13, CDK18, CDK19, CDK2, CDK2AP1, CDK2AP2, CDK3, CDK4, CDK5, CDK5R1,
CDK5R2, CDK5RAP1, CDK5RAP2, CDK5RAP3, CDK6, CDK7, CDK8, CDK9, CDKAL1, CDKL1, CDKL3, CDKL4, CDKL5, CDKN1A, CDKN1B, CDKN2A, CDKN2AIP, CDKN2B, CDKN2C, CDKN2D, CDKN3, CDNF, CDO1, CDON, CDPF1,
CDR2, CDS2, CDT1, CDV3, CDYL, CEACAM1, CEACAM20, CEBPA, CEBPB, CEBPD, CEBPZ, CEL, CELF1, CELF3, CELSR1, CELSR2, CELSR3, CEMIP, CEMIP2, CEMP1, CENATAC, CENPA, CENPB, CENPBD1P, CENPC,
CENPF, CENPH, CENPI, CENPK, CENPL, CENPM, CENPN, CENPO, CENPP, CENPQ, CENPS, CENPS-CORT, CENPT, CENPU, CENPW, CEP104, CEP112, CEP120, CEP126, CEP128, CEP131, CEP135, CEP15, CEP152, CEP162,
CEP164, CEP170, CEP170B, CEP19, CEP250, CEP290, CEP295, CEP295NL, CEP350, CEP41, CEP43, CEP44, CEP55, CEP57, CEP57L1, CEP63, CEP68, CEP70, CEP72, CEP76, CEP78, CEP83, CEP85, CEP89, CEP95,
CEP97, CEPT1, CERCAM, CERK, CERS2, CERS4, CERS5, CERS6, CERT1, CES1, CES2, CES4A, CES5A, CETN2, CETN3, CFAP119, CFAP126, CFAP144, CFAP157, CFAP184, CFAP20, CFAP206, CFAP210, CFAP221, CFAP263,
CFAP276, CFAP298, CFAP298-TCP10L, CFAP299, CFAP36, CFAP410, CFAP418, CFAP43, CFAP44, CFAP46, CFAP52, CFAP53, CFAP54, CFAP57, CFAP58, CFAP61, CFAP65, CFAP68, CFAP69, CFAP73, CFAP74, CFAP77, CFAP90, CFAP92, CFAP96,
CFAP97, CFAP99, CFB, CFDP1, CFI, CFL1, CFL2, CFLAR, CGB7, CGGBP1, CGN, CGNL1, CGRRF1, CHAC2, CHADL, CHAF1A, CHAF1B, CHAMP1, CHCHD1, CHCHD10, CHCHD2, CHCHD3, CHCHD4, CHCHD5, CHCHD6,
CHCHD7, CHCT1, CHD1, CHD1L, CHD2, CHD3, CHD4, CHD6, CHD7, CHD8, CHD9, CHDH, CHEK1, CHEK2, CHERP, CHFR, CHI3L2, CHIC2, CHID1, CHIT1, CHKA, CHKB, CHKB-CPT1B, CHLSN, CHM,
CHML, CHMP1A, CHMP1B, CHMP2A, CHMP2B, CHMP3, CHMP4A, CHMP4B, CHMP4C, CHMP6, CHMP7, CHN2, CHORDC1, CHP1, CHPF, CHPF2, CHPT1, CHRAC1, CHRNA2, CHRNA4, CHRNB1, CHRNB4, CHRND, CHST12, CHST13,
CHST14, CHST15, CHST3, CHST6, CHST8, CHST9, CHSY1, CHTF18, CHTF8, CHTOP, CHUK, CHURC1, CHURC1-FNTB, CIAO1, CIAO2A, CIAO2B, CIAO3, CIAPIN1, CIB1, CIB2, CIBAR1, CIBAR2, CIC, CIDEC, CILK1,
CILP, CILP2, CIMAP1C, CIMAP3, CIMIP2B, CIMIP2C, CIMIP5, CIMIP6, CINP, CIP2A, CIPC, CIRBP, CIRSR, CISD1, CISD2, CISD3, CISH, CIT, CITED1, CITED2, CITED4, CIZ1, CKAP2, CKAP2L, CKAP4,
CKAP5, CKLF, CKLF-CMTM1, CKS1B, CKS2, CLASP1, CLASP2, CLASRP, CLBA1, CLCF1, CLCN2, CLCN3, CLCN4, CLCN5, CLCN6, CLCN7, CLDN1, CLDN11, CLDN12, CLDN14, CLDN15, CLDN16, CLDN19, CLDN22, CLDN23,
CLDN4, CLDN6, CLDN7, CLDND1, CLEC16A, CLGN, CLHC1, CLIC1, CLIC4, CLINT1, CLIP1, CLIP2, CLK1, CLK2, CLK3, CLK4, CLMN, CLMP, CLN3, CLN5, CLN6, CLN8, CLNS1A, CLOCK, CLP1,
CLPB, CLPP, CLPTM1, CLPTM1L, CLPX, CLSPN, CLSTN1, CLSTN3, CLTA, CLTB, CLTC, CLTCL1, CLU, CLUH, CLUL1, CLYBL, CMAS, CMC2, CMC4, CMIP, CMPK1, CMSS1, CMTM3, CMTM4, CMTM6,
CMTM7, CMTM8, CMTR1, CMTR2, CNBD2, CNBP, CNDP2, CNEP1R1, CNGA4, CNIH1, CNIH2, CNIH3, CNIH4, CNKSR1, CNKSR3, CNN1, CNN2, CNN3, CNNM2, CNNM3, CNNM4, CNOT1, CNOT10, CNOT11, CNOT12,
CNOT2, CNOT3, CNOT4, CNOT6, CNOT6L, CNOT7, CNOT8, CNOT9, CNP, CNPPD1, CNPY2, CNPY4, CNRIP1, CNST, CNTD1, CNTLN, CNTN5, CNTNAP1, CNTNAP2, CNTNAP5, CNTRL, CNTROB, COA1, COA3, COA4,
COA5, COA7, COA8, COASY, COBL, COBLL1, COCH, COG1, COG2, COG3, COG4, COG5, COG7, COG8, COIL, COL16A1, COL1A1, COL27A1, COL4A3, COL4A5, COL4A6, COL6A1, COL6A2, COL7A1, COL8A2,
COL9A2, COL9A3, COLEC11, COLGALT1, COMMD1, COMMD10, COMMD2, COMMD3, COMMD3-BMI1, COMMD4, COMMD5, COMMD6, COMMD7, COMMD8, COMMD9, COMT, COMTD1, COP1, COPA, COPB1, COPB2, COPE, COPG1, COPG2, COPRS,
COPS2, COPS3, COPS4, COPS5, COPS6, COPS7A, COPS7B, COPS8, COPS9, COPZ1, COPZ2, COQ10A, COQ2, COQ4, COQ5, COQ6, COQ7, COQ8A, COQ8B, COQ9, CORO1A, CORO1B, CORO1C, CORO2A, CORO6,
CORO7, CORO7-PAM16, COTL1, COX10, COX11, COX14, COX15, COX16, COX17, COX18, COX20, COX4I1, COX5A, COX5B, COX6A1, COX6B1, COX6B2, COX6C, COX7A2, COX7A2L, COX7B, COX7C, COX8A, COXFA4, COXFA4L2,
COXFA4L3, CP, CPAMD8, CPAP, CPB2, CPD, CPE, CPEB2, CPEB3, CPEB4, CPED1, CPLANE1, CPLANE2, CPLX1, CPLX2, CPLX3, CPN1, CPNE1, CPNE2, CPNE3, CPNE5, CPNE6, CPNE7, CPNE8, CPOX,
CPPED1, CPQ, CPS1, CPSF1, CPSF2, CPSF3, CPSF4, CPSF4L, CPSF6, CPSF7, CPT1A, CPT1B, CPT2, CPTP, CPVL, CPZ, CRACD, CRACR2B, CRADD, CRAMP1, CRAT, CRB2, CRB3, CRBN, CRCP,
CREB1, CREB3L3, CREB3L4, CREB5, CREBBP, CREBL2, CREBRF, CREBZF, CREG1, CREG2, CRELD1, CRELD2, CREM, CRHR1, CRIM1, CRIP1, CRIP2, CRIPAK, CRIPT, CRIPTO, CRK, CRKL, CRLF1, CRLF3, CRLS1,
CRNKL1, CROCC2, CROT, CRTAP, CRTC1, CRTC2, CRTC3, CRY2, CRYBG1, CRYBG3, CRYGC, CRYGS, CRYM, CRYZ, CRYZL1, CS, CSAD, CSDE1, CSE1L, CSF1, CSF3, CSGALNACT1, CSGALNACT2, CSK, CSKMT,
CSNK1A1, CSNK1D, CSNK1E, CSNK1G1, CSNK1G2, CSNK1G3, CSNK2A1, CSNK2A2, CSNK2B, CSPP1, CSRNP1, CSRNP2, CSRP1, CST5, CST9, CSTB, CSTF1, CSTF2, CSTF2T, CSTF3, CSTPP1, CT62, CTBP1, CTBS, CTC1,
CTCF, CTDNEP1, CTDP1, CTDSP1, CTDSP2, CTDSPL2, CTF1, CTH, CTHRC1, CTIF, CTNNA1, CTNNAL1, CTNNB1, CTNNBIP1, CTNNBL1, CTNND1, CTNS, CTPS1, CTPS2, CTR9, CTSA, CTSB, CTSC, CTSD, CTSH,
CTSV, CTTN, CTTNBP2NL, CTU1, CTU2, CTXN1, CTXN2, CUEDC1, CUEDC2, CUL1, CUL2, CUL3, CUL4A, CUL4B, CUL5, CUL7, CUL9, CUTA, CUTC, CUX1, CWC15, CWC25, CWC27, CWF19L1, CWF19L2,
CX3CL1, CXADR, CXCL12, CXCL13, CXCL8, CXorf58, CXXC1, CXXC4, CYB561D1, CYB561D2, CYB5A, CYB5B, CYB5D1, CYB5D2, CYB5R1, CYB5R3, CYB5R4, CYB5R5, CYBA, CYBC1, CYC1, CYFIP1, CYGB, CYLD, CYP19A1,
CYP1A1, CYP20A1, CYP27A1, CYP2D6, CYP2E1, CYP2J2, CYP2U1, CYP2W1, CYP3A43, CYP46A1, CYP4F11, CYP4F12, CYP4F3, CYP4F8, CYP4V2, CYP7A1, CYP8B1, CYREN, CYRIB, CYSTM1, CYTH1, CYTH2, CYTH3, CZIB, D2HGDH,
DAAM1, DAB1, DAB2, DAB2IP, DAD1, DAG1, DAGLA, DAGLB, DALRD3, DAO, DAP3, DAPK1, DAPK2, DAPK3, DARS1, DARS2, DAXX, DAZAP1, DAZAP2, DBF4, DBF4B, DBI, DBN1, DBNDD1, DBNDD2,
DBNL, DBP, DBT, DCAF1, DCAF11, DCAF12, DCAF13, DCAF15, DCAF16, DCAF17, DCAF4, DCAF5, DCAF6, DCAF7, DCAF8, DCAKD, DCBLD1, DCBLD2, DCDC2, DCHS2, DCK, DCLRE1B, DCLRE1C, DCP1A, DCP1B,
DCP2, DCPH1, DCTD, DCTN1, DCTN2, DCTN3, DCTN4, DCTN5, DCTN6, DCTPP1, DCUN1D1, DCUN1D2, DCUN1D3, DCUN1D4, DCUN1D5, DCXR, DDA1, DDAH2, DDB1, DDB2, DDC, DDHD2, DDI2, DDIAS, DDIT3,
DDIT4, DDN, DDO, DDOST, DDR1, DDRGK1, DDT, DDX1, DDX10, DDX11, DDX17, DDX18, DDX19A, DDX19B, DDX21, DDX23, DDX24, DDX25, DDX27, DDX31, DDX39A, DDX39B, DDX3X, DDX3Y, DDX41,
DDX42, DDX46, DDX47, DDX49, DDX5, DDX50, DDX51, DDX54, DDX55, DDX56, DDX59, DDX6, DDX60L, DEAF1, DECR1, DECR2, DEDD, DEDD2, DEF6, DEF8, DEFB1, DEGS1, DEK, DELE1, DEMA1,
DENND10, DENND1A, DENND1B, DENND1C, DENND2B, DENND2C, DENND4A, DENND4B, DENND4C, DENND5A, DENND5B, DENND6A, DENND6B, DENR, DEPDC1, DEPDC4, DEPDC5, DEPDC7, DEPP1, DEPTOR, DERA, DERL1, DERL2, DERPC, DESI1,
DESI2, DET1, DEXI, DFFA, DFFB, DGAT1, DGAT2, DGCR2, DGCR6L, DGCR8, DGKA, DGKD, DGKE, DGKG, DGKK, DGKQ, DGKZ, DGLUCY, DGUOK, DHCR24, DHCR7, DHDDS, DHDH, DHFR, DHFR2,
DHODH, DHPS, DHRS1, DHRS11, DHRS12, DHRS13, DHRS2, DHRS4, DHRS4L2, DHRS7, DHRS7B, DHRSX, DHTKD1, DHX15, DHX16, DHX29, DHX30, DHX32, DHX33, DHX34, DHX35, DHX36, DHX37, DHX38, DHX40,
DHX57, DHX58, DHX8, DHX9, DIABLO, DIAPH1, DIAPH3, DIDO1, DIMT1, DIO1, DIP2A, DIP2B, DIP2C, DIP2C-AS1, DIPK1A, DIPK2A, DIS3, DIS3L, DIS3L2, DISC1, DISP2, DISP3, DIXDC1, DKC1, DKKL1,
DLAT, DLC1, DLD, DLEU1, DLG1, DLG2, DLG3, DLG4, DLG5, DLGAP4, DLGAP5, DLK2, DLL1, DLL3, DLL4, DLST, DLX1, DLX2, DLX4, DLX6, DMAC2, DMAC2L, DMAP1, DMD, DMGDH,
DMKN, DMPK, DMTF1, DMTN, DMWD, DMXL1, DMXL2, DNA2, DNAAF1, DNAAF10, DNAAF11, DNAAF19, DNAAF2, DNAAF3, DNAAF4, DNAAF5, DNAAF6, DNAAF8, DNAAF9, DNAH10, DNAH11, DNAH12, DNAH14, DNAH2, DNAH3,
DNAH6, DNAH7, DNAH9, DNAI1, DNAI4, DNAI7, DNAJA1, DNAJA2, DNAJA3, DNAJB1, DNAJB11, DNAJB12, DNAJB13, DNAJB2, DNAJB4, DNAJB5, DNAJB6, DNAJB9, DNAJC1, DNAJC10, DNAJC11, DNAJC12, DNAJC13, DNAJC14, DNAJC16,
DNAJC17, DNAJC18, DNAJC19, DNAJC2, DNAJC21, DNAJC24, DNAJC25, DNAJC25-GNG10, DNAJC27, DNAJC28, DNAJC3, DNAJC30, DNAJC4, DNAJC5, DNAJC6, DNAJC7, DNAJC8, DNAL1, DNAL4, DNALI1, DNASE1, DNASE1L1, DNASE2, DNER, DNLZ,
DNM1, DNM2, DNM3, DNMBP, DNMT1, DNMT3A, DNPEP, DNPH1, DNTTIP1, DNTTIP2, DOC2B, DOCK1, DOCK4, DOCK6, DOCK7, DOCK9, DOHH, DOK1, DOK4, DOK6, DOK7, DOLK, DOLPP1, DONSON, DOP1A,
DOP1B, DORIP1, DOT1L, DPAGT1, DPCD, DPEP1, DPF1, DPF2, DPF3, DPH1, DPH2, DPH3, DPH5, DPH6, DPH7, DPM1, DPM2, DPP3, DPP4, DPP7, DPP8, DPP9, DPY19L1, DPY19L3, DPY19L4,
DPY30, DPYD, DPYSL2, DPYSL3, DQX1, DR1, DRAM1, DRAM2, DRAP1, DRC10, DRC12, DRC2, DRC3, DRC4, DRC7, DRC9, DRD3, DRG1, DRG2, DRICH1, DROSHA, DSC2, DSCC1, DSE, DSN1,
DSP, DST, DSTN, DSTYK, DTD1, DTD2, DTL, DTNA, DTNB, DTNBP1, DTWD1, DTWD2, DTX2, DTX3L, DTX4, DTYMK, DUS1L, DUS2, DUS3L, DUS4L, DUSP1, DUSP10, DUSP11, DUSP12, DUSP13B,
DUSP14, DUSP16, DUSP18, DUSP19, DUSP21, DUSP22, DUSP28, DUSP3, DUSP5, DUSP6, DUSP7, DUSP8, DUSP9, DUT, DVL1, DVL2, DVL3, DXO, DYM, DYNC1I1, DYNC1I2, DYNC1LI2, DYNC2H1, DYNC2I1, DYNC2I2,
DYNC2LI1, DYNLL1, DYNLL2, DYNLRB1, DYNLRB2, DYNLT1, DYNLT2, DYNLT2B, DYNLT3, DYNLT4, DYRK1A, DYRK2, DYRK3, DYRK4, DZANK1, DZIP1, DZIP1L, DZIP3, E2F1, E2F2, E2F3, E2F4, E2F5, E2F6, E2F7,
E2F8, E4F1, EAF1, EAF2, EAPP, EARS2, EBAG9, EBF4, EBNA1BP2, EBP, EBPL, ECE1, ECE2, ECH1, ECHDC1, ECHDC2, ECHS1, ECI1, ECI2, ECSIT, ECT2, EDA, EDA2R, EDC3, EDC4

Transcription factor: SAP130 (Sin3A associated protein 130)
